# CENTAUREIDIN

Organism: Homo sapiens
Source: Probes & Drugs

Targets (15):
- TUBA1A (tubulin alpha 1a): biochemical pActivity 5.7
- TUBA1B (tubulin alpha 1b): biochemical pActivity 5.7
- TUBA1C (tubulin alpha 1c): biochemical pActivity 5.7
- TUBA3C (tubulin alpha 3c): biochemical pActivity 5.7
- TUBA3E (tubulin alpha 3e): biochemical pActivity 5.7
- TUBA4A (tubulin alpha 4a): biochemical pActivity 5.7
- TUBB (tubulin beta class I): biochemical pActivity 5.7
- TUBB1 (tubulin beta 1 class VI): biochemical pActivity 5.7
- TUBB2A (tubulin beta 2A class IIa): biochemical pActivity 5.7
- TUBB2B (tubulin beta 2B class IIb): biochemical pActivity 5.7
- TUBB3 (tubulin beta 3 class III): biochemical pActivity 5.7
- TUBB4A (tubulin beta 4A class IVa): biochemical pActivity 5.7
- TUBB4B (tubulin beta 4B class IVb): biochemical pActivity 5.7
- TUBB6 (tubulin beta 6 class V): biochemical pActivity 5.7
- TUBB8 (tubulin beta 8 class VIII): biochemical pActivity 5.7
